# Osteocraniostenosis

Organism: Homo sapiens
Source: Orphanet rare diseases and associated genes

Osteocraniostenosis is a lethal skeletal dysplasia characterized by a cloverleaf skull anomaly, facial dysmorphism, limb shortness, splenic hypo/aplasia and radiological anomalies including thin tubular bones with flared metaphyses and deficient calvarial mineralization.

Associated genes (1):
- FAM111A (FAM111 trypsin like peptidase A): disease-causing germline mutation(s), PMID:23684011

Identifier: ORPHA:2763
Parent terms: is a Cranial malformation; is a Slender bone dysplasia; is a Genetic cranial malformation
